Gene list: Legionellosis
Species: Homo sapiens
Database: Enrichr library Rare Diseases AutoRIF Gene Lists
Set type: genes associated with a disease
Resource: https://amp.pharm.mssm.edu/geneshot/

Genes (114):
- RIPK2 (receptor interacting serine/threonine kinase 2)
- ANG (angiogenin)
- RAB35 (RAB35, member RAS oncogene family)
- ASL (argininosuccinate lyase)
- DCD (dermcidin)
- POMC (proopiomelanocortin)
- CD4 (CD4 molecule)
- DAO (D-amino acid oxidase)
- SACS (sacsin molecular chaperone)
- LPP (LIM domain containing preferred translocation partner in lipoma)
- TLR9 (toll like receptor 9)
- BAX (BCL2 associated X, apoptosis regulator)
- STRADA (STE20 related adaptor alpha)
- DCN (decorin)
- KY (kyphoscoliosis peptidase)
- TUB (TUB bipartite transcription factor)
- RAG2 (recombination activating 2)
- TLR2 (toll like receptor 2)
- CASP3 (caspase 3)
- MAK (male germ cell associated kinase)
- IL1B (interleukin 1 beta)
- SCT (secretin)
- IL17A (interleukin 17A)
- BOLL (boule RNA binding protein)
- RHOA (ras homolog family member A)
- ICMT (isoprenylcysteine carboxyl methyltransferase)
- MTOR (mechanistic target of rapamycin kinase)
- RELA (RELA proto-oncogene, NF-kB subunit)
- CRP (C-reactive protein)
- PDF (peptide deformylase, mitochondrial)
- ARF1 (ARF GTPase 1)
- TLR5 (toll like receptor 5)
- INVS (inversin)
- ARHGEF1 (Rho guanine nucleotide exchange factor 1)
- SARS1 (seryl-tRNA synthetase 1)
- POLE (DNA polymerase epsilon, catalytic subunit)
- CASP8 (caspase 8)
- AFP (alpha fetoprotein)
- F2 (coagulation factor II, thrombin)
- NOD2 (nucleotide binding oligomerization domain containing 2)
- AGA (aspartylglucosaminidase)
- STAR (steroidogenic acute regulatory protein)
- IDE (insulin degrading enzyme)
- CASP7 (caspase 7)
- MARCO (macrophage receptor with collagenous structure)
- TNF (tumor necrosis factor)
- GAN (gigaxonin)
- CIC (capicua transcriptional repressor)
- RAB14 (RAB14, member RAS oncogene family)
- MITF (melanocyte inducing transcription factor)
- POLL (DNA polymerase lambda)
- IL6 (interleukin 6)
- TAT (tyrosine aminotransferase)
- RAN (RAN, member RAS oncogene family)
- NLRC4 (NLR family CARD domain containing 4)
- RAC1 (Rac family small GTPase 1)
- ANKH (ANKH inorganic pyrophosphate transport regulator)
- STS (steroid sulfatase)
- C3 (complement C3)
- KIT (KIT proto-oncogene, receptor tyrosine kinase)
- FAS (Fas cell surface death receptor)
- CASP1 (caspase 1)
- IRF9 (interferon regulatory factor 9)
- REN (renin)
- IFNG (interferon gamma)
- NLRP3 (NLR family pyrin domain containing 3)
- GPT (glutamic--pyruvic transaminase)
- CD86 (CD86 molecule)
- BCR (BCR activator of RhoGEF and GTPase)
- NOD1 (nucleotide binding oligomerization domain containing 1)
- HP (haptoglobin)
- CAPS (calcyphosine)
- TG (thyroglobulin)
- ADA (adenosine deaminase)
- VPS29 (VPS29 retromer complex component)
- FRY (FRY microtubule binding protein)
- C2 (complement C2)
- CXCL2 (C-X-C motif chemokine ligand 2)
- MALL (mal, T cell differentiation protein like)
- PYCARD (PYD and CARD domain containing)
- CD80 (CD80 molecule)
- NAIP (NLR family apoptosis inhibitory protein)
- MAL (mal, T cell differentiation protein (MAL blood group))
- STAT2 (signal transducer and activator of transcription 2)
- SDHA (succinate dehydrogenase complex flavoprotein subunit A)
- SP4 (Sp4 transcription factor)
- IL10 (interleukin 10)
- TLR4 (toll like receptor 4)
- PTS (6-pyruvoyltetrahydropterin synthase)
- SKP1 (S-phase kinase associated protein 1)
- OMP (olfactory marker protein)
- MIP (major intrinsic protein of lens fiber)
- BCL2L1 (BCL2 like 1)
- SRI (sorcin)
- IL18 (interleukin 18)
- STAT1 (signal transducer and activator of transcription 1)
- CSK (C-terminal Src kinase)
- HMGB1 (high mobility group box 1)
- BID (BH3 interacting domain death agonist)
- MUC1 (mucin 1, cell surface associated)
- CD14 (CD14 molecule)
- TOP2A (DNA topoisomerase II alpha)
- KL (klotho)
- RHO (rhodopsin)
- MYD88 (MYD88 innate immune signal transduction adaptor)
- CARS1 (cysteinyl-tRNA synthetase 1)
- AMT (aminomethyltransferase)
- TANK (TRAF family member associated NFKB activator)
- PTGS2 (prostaglandin-endoperoxide synthase 2)
- CHIA (chitinase acidic)
- CD40 (CD40 molecule)
- MIF (macrophage migration inhibitory factor)
- CALCA (calcitonin related polypeptide alpha)
- IL17C (interleukin 17C)
